Organism: Homo sapiens
Source: Harmonizome dataset TISSUES Text-mining Tissue Protein Expression Evidence Scores
Set type: tissue
Association: protein-tissue associations from automated text-mining of biomedical literature
Measurement: association by text-mining

Genes (337):
KRT14, KRT5, KRT7, KRT8, ERBB2, PIP, PGR, ZNF444, ESR1, TP53, EWSR1, MYH11, PLAG1, KRT17, ENO2, CDH1, CHCHD7, KRT20, GFAP, KITLG, EGFR, KCNIP4, MFSD1, MIB1, LTF,
CSN2, KRT19, BRCA1, OXTR, AQP5, KRT4, MAML2, CD44, LALBA, PCNA, FN1, CALD1, TNC, PDPN, KRT18, MUC1, S100A2, SYP, LONP1, CSN1S1, VIM, CD109, CD34, LYZ, ALPG,
ALPL, SFN, ALPP, MT1E, PTHLH, SMARCB1, HS2ST1, SERPINB5, CNMD, ACTA1, MUC6, SOX10, PARP6, CLEC2A, MORC3, GON4L, ANXA1, ANKRD30A, ANKK1, GRIK4, GJA1, CAV1, ROPN1, SLC4A9, TIMP1,
ACP3, HBA1, CBX6, HBA2, SAMD4B, ELF5, MRTFA, MT1F, ARHGAP5, WT1, CTSC, S100P, CD24, FUS, RPS21, UPP2, CTNNB1, ESR2, S100A1, NGFR, TCEA1, S100A4, FGF2, CCND1, TGFB1,
HSD11B2, GJB1, THY1, NFIB, PBX1, MMP9, POU5F1B, HRAS, B3GAT1, EPCAM, AR, PCGF2, S100A6, TGFB3, SERPINB1, MMP2, NID1, MKI67, CHGA, CAV2, MFGE8, STAT5A, ZNF354B, XYLT1, NES,
MSI1, KRT10, HMGA2, ACTA2, TGFB2, PROS1, CCDC80, HYDIN, WASHC5, KRT13, ATP1B2, PLAU, MUC2, TRIM2, POU5F1, DNAH8, FGFR1, GPM6B, GABRP, LGALS7B, ADAMTS15, KDM2A, INS, FGF1, SYNM,
LRRC26, AREG, SCGB2A2, AQP1, RNPS1, TWSG1, SUMO1, NOTCH4, SRF, CDX2, FHIT, USP26, CCNE1, SMARCD3, MMP11, BMP6, EPSTI1, MUC5B, KNL1, SCGB1D2, PGM5, KRT15, OBSL1, TBX1, HGF,
AQP3, ANO1, LIFR, GJB2, PAWR, PDGFRA, BRCA2, GJB6, CDKN1A, NR4A3, LOXL2, S100A11, KNG1, NOS1, MME, TP63, MUCL1, LOX, FSCN3, RARRES1, ACIN1, ITGA2, FSCN2, NKX2-1, FAM131C,
S100B, ETV4, FBLN1, MAPK6, MYOCD, FGFR4, ITGB4, FGF4, MRTFB, GATA3, TAAR8, SERPINA1, ABCG2, SDC2, TFF1, STS, PDGFD, TAS1R3, ACCS, KRT6B, REG4, GAS7, AQP8, CSNK1E, TPM1,
HTR7, TNNI2, MYB, MYLK3, MT1H, CD68, CPEB1, ABCC11, MMP3, NUDT1, SPRR1A, COL9A3, SLC2A14, PAX8, CLDN10, CALCA, EMCN, CLDN1, SPATA21, TRIM15, TRIM10, POFUT1, IK, WIF1, CLDN7,
PBRM1, MLANA, DENR, SPRR3, BMP3, NOTCH1, S100A7, PRL, SMARCE1, BCL2, UCHL1, PTGER4, ATM, CD99, TRIM26, PRG1, IER3, PLAUR, CDKN2A, IRX2, SEPTIN6, IDH1, GNAS, TGM2, TF,
ASAP1, DNM2, ADAMTS1, NT5C, FGF3, BMP1, KRT3, PTH1R, DUX4L6, ACAN, NCOR2, ZEB1, CREB3L1, LAMB2, SCG3, LDLRAD4, PCBP1, THBS3, THBS1, WNT10B, NCAM1, DUX4L8, GAGE1, E2F6, STK16,
TRIB1, SMAD5, SMARCC1, CEBPB, VCL, ARSH, LGALS7, GSN, MYLK, ETV1, ETV5, AXIN2, CYP1B1, MRC2, MT1G, KRT6A, MAP6, FGFR3, CDCP1, SLC5A1, CARD17P, TRAF4, MT1X, AQP6, TFAP2A,
NPPC, DSG3, GSTO1, MIA, H1-0, TAC1, MCAM, HNF4A, WWTR1, TRIM24, RLN2, NTRK3

Set: myoepithelium
A specialized type of epithelium that has contractile qualities. (BRENDA Tissue and Enzyme Source Ontology, BTO_0002308)
